Organism: Homo sapiens
Source: Probes & Drugs

Targets (9):
- PTGS1 (prostaglandin-endoperoxide synthase 1): biochemical pActivity 5.5
- TSHR (thyroid stimulating hormone receptor): biochemical pActivity 6.9
- AMPC: biochemical pActivity 5.3
- CA1 (carbonic anhydrase 1): biochemical pActivity 5.08
- PPO2: biochemical pActivity 5.42
- CA2 (carbonic anhydrase 2): biochemical pActivity 5.09
- POBA: substrate
- ACHE (acetylcholinesterase (Yt blood group)): biochemical pActivity 7.45
- FOLP: biochemical pActivity 5.25

Compound: AMINOBENZOIC ACID
